Organism: Gallus gallus
Source: Gene Ontology annotations
Aspect: biological process
Evidence codes: IEA electronic annotation

Genes annotated directly (2):
- AKAP8 (A-kinase anchor protein 8-like): involved in, IEA
- AKAP8L (A-kinase anchoring protein 8 like): involved in, IEA

Further genes annotated to more specific terms (26):
- ABCB1LA (ATP-binding cassette, sub-family B (MDR/TAP), member 1-like A)
- ARPP19 (cAMP regulated phosphoprotein 19)
- BRSK1 (BR serine/threonine kinase 2)
- CCNA2 (cyclin A2)
- CDC25A
- CDK1 (cyclin dependent kinase 1)
- CDK10 (cyclin dependent kinase 10)
- CDK14 (cyclin dependent kinase 14)
- CDK2 (cyclin dependent kinase 2)
- CDK3 (cyclin dependent kinase 3)
- CDK6 (cyclin dependent kinase 6)
- ENSA (endosulfine alpha)
- FBXL15 (F-box and leucine rich repeat protein 15)
- FOXM1 (forkhead box M1)
- KDM8 (lysine demethylase 8)
- KHDRBS1 (KH RNA binding domain containing, signal transduction associated 1)
- LATS1 (large tumor suppressor kinase 1)
- MASTL (microtubule associated serine/threonine kinase like)
- NDC80 (NDC80, kinetochore complex component)
- NEK2 (NIMA related kinase 2)
- PLCB1 (phospholipase C beta 1)
- PLK1 (polo like kinase 1)
- TAF2 (TATA-box binding protein associated factor 2)
- TPD52L1 (tumor protein D52-like 1)
- USH1C (USH1 protein network component harmonin)
- USP22 (ubiquitin specific peptidase 22)

GO term: cell cycle G2/M phase transition
The cell cycle process by which a cell in G2 phase commits to M phase.
Identifier: GO:0044839
Parent terms: is a cell cycle phase transition
Child terms with annotated genes: G2/M transition of mitotic cell cycle (25); G2/MI transition of meiotic cell cycle (1)
